Organism: Homo sapiens
Source: Enrichr library Rare Diseases AutoRIF Gene Lists
Set type: genes associated with a disease
Resource: https://amp.pharm.mssm.edu/geneshot/

Genes (19):
- CHM (CHM Rab escort protein)
- COL2A1 (collagen type II alpha 1 chain)
- DBP (D-box binding PAR bZIP transcription factor)
- EVC (EvC ciliary complex subunit 1)
- EVC2 (EvC ciliary complex subunit 2)
- FGF2 (fibroblast growth factor 2)
- FGF4 (fibroblast growth factor 4)
- GAA (alpha glucosidase)
- GCA (grancalcin)
- IVD (isovaleryl-CoA dehydrogenase)
- LBR (lamin B receptor)
- MAF (MAF bZIP transcription factor)
- MAL (mal, T cell differentiation protein (MAL blood group))
- MARS1 (methionyl-tRNA synthetase 1)
- PTH (parathyroid hormone)
- SACS (sacsin molecular chaperone)
- TM7SF2 (transmembrane 7 superfamily member 2)
- TNFRSF11A (TNF receptor superfamily member 11a)
- TNFSF11 (TNF superfamily member 11)

Gene set: Chondrodystrophy
